ESRRB (estrogen related receptor beta)
Homo sapiens, ChEA3 tissue library, pancreas

Content: genes co-expressed with the factor in samples of this tissue

Co-expressed genes (300):
RP11-526D8.7, SLC22A8, NPAP1P2, RP11-203I2.2, GOLGA2P9, SPATA31C1, CYP4A22, KLK2, CHRND, SPATA31A7, CCER1, DNM1P46, TEX35, ADGRF5P1, SHANK1, GOLGA8DP, GOLGA2P11, PLA2G4E, CNGB1, LPA, SUCLG2P4, FER1L5, PRDM7, ACSBG1, TMC3,
RP11-407P18.1, ACBD7, ZNF44, CDH8, RBP3, SRRM4, TMC2, LINC02898, RGR, RP11-646I6.3, AC008132.13, LECT2, AQP7, DYDC2, MPP4, SULT1C5P, OR11A1, RP11-822E23.6, ANKLE1, CLN8, TTC34, EPS15P1, SIRPB1, DYNAP, RP5-1063M23.3,
LPAL2, ASIC4, FYB2, GPR26, ZNF773, CFAP92, CHRNB4, ADH4, SFTPB, PATE4, LRRTM4, PRMT8, PLEKHD1, SLC14A2, HYDIN, NXNL2, GADL1, C1QTNF9, DNAH11, CAPS2, ZNF541, HERC2P4, MC2R, TCAF2, NEGR1,
CECR7, FAM47E, CLEC18A, CABP1, ST8SIA5, HTRA4, DNM1P34, RP11-74M13.4, KHDC1, REDIC1, FAM169BP, SIGLEC8, IGFL4, RP11-726G1.1, KIR3DX1, SLCO1A2, ZNF200, MED9, RP5-1000K24.2, MRGPRX3, RP11-10O17.1, CTCFL, DUX4L26, CHRNA1, C12orf60,
C4BPB, RP11-24M17.5, PATE2, AC009299.4, ANKRD20A19P, KLF8, ERVW-1, AC005154.7, CCDC27, KIAA2012, GALR1, FAM27E3, AC008072.1, GOLGA6B, CDC20B, LRTM2, CT476828.20, GOLGA6C, NOBOX, MYO15A, SSUH2, DELEC1, USP17L2, RPL3L, OTOG,
RP11-638I8.1, GRIN2B, NTRK3, TPH2, DLGAP2, GARRE1, KCNV1, ZNF670-ZNF695, AL023806.1, AKR1B15, MYO5BP3, DNAAF4, ACSM5P1, RP11-395L14.13, BCRP2, SLC22A25, ALG11, RP11-1109M24.12, USP17L9P, ZAN, ACADSB, VNN3P, STK33, RP11-169L17.3, SLC2A5,
PLA2G4D, RP11-402K9.1, ROCK1P1, TBC1D29P, RP11-775L16.1, RILPL2, SCHIP1, DNM1P51, GRM6, CYB5R5, AZGP1P1, CYB5R4, USP17L23, HLA-L, CCNYL2, ACSM2A, MCF2L2, SLC7A15P, DUX4L17, FGF13, CES5A, ITPRID1, RP11-69H7.2, LILRB5, OR9Q1,
BPIFB2, ZNF470, SPATA31E2P, GH2, KRT71, ZIC4, SHC4, ADGRD1, WDR89, AC005034.2, REXO1L1P, APOL4, RDH16, TOGARAM2, TTC7B, CCDC125, USP17L7, EEF1AKMT3, FPGT-TNNI3K, HNRNPA1P40, CPN2, KLRD1, INO80C, GALNTL5, RIMBP3,
CYP4A11, RP3-359N14.1, SLC6A13, CYP2E1, PSG6, CHP2, PRDM14, RP11-12A20.6, FAM90A2P, AC009091.1, LELP1, COL20A1, DUX4L16, KNCN, KCNT1, MTCO1P1, ZNF667, GOLGA8R, RP11-104C4.2, RP11-432M8.5, KCNB1, AC105342.1, LPO, BX004987.1, RP11-536C10.21,
KYNU, SLC22A20P, CT476828.21, CT476828.5, GRAMD4P1, OLIG2, MOXD2P, ANHX, DUX4L46, PRSS40A, FAM90A12, TEX9, RTP1, MTND5P35, RP11-308D16.2, STPG1, LMAN1L, CHAT, SPPL2C, SPATA31D4, HTR3D, PLA2G2F, DUX4L19, SIAH3, SLC6A11,
AGBL1, ABCD1P2, POU2AF1, KLK3, DNAJB8, KLHL33, AADACL3, CACNB4, MTND5P30, ACSM2B, LINC00680, CFAP69, ACTL7B, PCARE, PCDHA4, KRT3, CAMK2A, USP6, MYORG, BBS5, SLCO6A1, EFCAB12, SLC24A4, SCIN, SPMIP8,
RP11-554D14.1, RP11-766F14.2, CHRNA7, SPATA31E1, HNRNPA1P54, GOLGA8F, CLN5, LTO1, GLIPR1L2, AIRE, HTR4, FRMD1, PCSK5, CKBP1, DUX4L34, RP11-307A17.2, PHF24, SPEF2, ADAM6, OR4B1, RP11-583F24.4, TCP10L3, WTIP, CICP11, CH507-254M2.6
